Organism: Homo sapiens
Source: Harmonizome dataset Reactome Pathways 2024
Set type: pathway
Association: protein-pathway associations from curated pathways
Measurement: association by literature curation

Genes (157):
ADCY1, ADCY2, ADCY3, ADCY4, ADCY5, ADCY6, ADCY7, ADCY8, ADCY9, ADCYAP1, ADCYAP1R1, ADM, ADM2, ADORA2A, ADORA2B, ADRB1, ADRB2, ADRB3, ARRB1, ARRB2, AVP, AVPR2, CALCA, CALCB, CALCR,
CALCRL, CGA, CRH, CRHR1, CRHR2, CYSLTR2, DRD1, DRD5, FN1, FSHB, FSHR, GCG, GCGR, GHRH, GHRHR, GIP, GIPR, GLP1R, GLP2R, GNAI1, GNAI2, GNAI3, GNAS, GNAT3, GNAZ,
GNB1, GNB2, GNB3, GNB4, GNB5, GNG10, GNG11, GNG12, GNG13, GNG2, GNG3, GNG4, GNG5, GNG7, GNG8, GNGT1, GNGT2, GPBAR1, GPER1, GPHA2, GPHB5, GPR15, GPR150, GPR176, GPR20,
GPR25, GPR27, GPR32, GPR39, GPR45, GPR83, GPR84, GRK2, GRK3, GRK5, GRK6, HRH2, HTR4, HTR6, HTR7, IAPP, INSL3, ITGA5, ITGB1, LHB, LHCGR, MC1R, MC2R, MC3R, MC4R,
MC5R, NPS, NPSR1, P2RY11, PDE10A, PDE11A, PDE1A, PDE1B, PDE2A, PDE3A, PDE3B, PDE4A, PDE4C, PDE4D, PDE7A, PDE7B, PDE8A, PDE8B, POMC, PRKACA, PRKACB, PRKACG, PRKAR1A, PRKAR1B, PRKAR2A,
PRKAR2B, PTGDR, PTGER2, PTGER4, PTGIR, PTH, PTH1R, PTH2, PTH2R, PTHLH, RAMP1, RAMP2, RAMP3, RLN2, RLN3, RXFP1, RXFP2, SCT, SCTR, SHC1, SRC, TAAR1, TAAR2, TAAR5, TAAR6,
TAAR8, TAAR9, TSHB, TSHR, VIP, VIPR1, VIPR2

Gene list: G alpha (s) signalling events
Link: https://reactome.org/PathwayBrowser/#/R-HSA-418555
